ZNF48 (zinc finger protein 48)
Homo sapiens, ChEA3 tissue library, heart

Content: genes co-expressed with the factor in samples of this tissue

Co-expressed genes (300):
TCF3, NUP62, MCM7, JPT2, CDCA4, RBM15B, SLC5A6, SAE1, NONO, TGIF2, EFNA4, GEMIN4, TRIM28, SMARCB1, HMGB3, SNRPB, PHF13, SSRP1, NIPSNAP1, RNASEH2A, MACROH2A2, PAFAH1B3, RCOR2, EEF1G, TMEM9,
RUVBL1, CCAR2, PFAS, MCM2, RPL10A, CCT2, LIG1, RPL18, EFTUD2, SLC25A13, HDGF, NELFA, ZNF74, SMARCA4, HAUS1, GPC2, GYG2, SNRPA, LSM2, CDCA8, SF3B2, TEDC2, NLE1, TIMELESS, DNAAF2,
KDM2B, GMNN, ELOVL6, RNF44, LSM4, NUDT10, CPSF1, ZWINT, FBL, LPAR2, EHMT2, PIAS4, RPL12, PATZ1, HNRNPC, LMNB2, MEX3A, PAICS, IGF2BP2, NUDT11, KDM1A, PRMT6, GEMIN7, NINL, DHRS13,
MYCN, CAD, UNG, KHSRP, KPNA2, BLMH, ITM2C, SPOUT1, NT5C3B, LMNB1, WDR5, PIMREG, HNRNPF, POLDIP3, KHDRBS1, RNPS1, BOD1, PSRC1, ALYREF, MCM6, RPS18, CCNB1, PCNA, SMARCD1, LLGL2,
TSPYL3, HDAC2, CRABP2, CYTH2, SACK1H, HAPLN4, XKR8, RRP1B, CENPH, RTCB, CELSR3, RPS5, CCT4, UBE2C, ARHGAP39, NECTIN2, TUBB, MKS1, VPS33B, CCT5, BUD13, VANGL2, RCC2, SSBP3, TTLL4,
PASK, AKR1A1, CFDP1, CDCA5, HIC2, ZNF496, FBXO46, NRM, RCE1, RPL29, DNMT3A, INCENP, MIR1915HG, ZNF689, RPL18A, MYBL2, SINHCAF, DDX11, PYGO2, CDC25A, BEX1, CHTF18, FGFR3, APEX1, KIFC1,
CPSF4, PRXL2B, RPL15, EIF4EBP1, NME4, NUP210, PKMYT1, GSTZ1, TMEFF1, SOX12, LRRC61, SPMIP5, FGD1, SV2A, NPM1, NOLC1, CNPY3, GGCT, STRN4, H2AX, RPS2, C16orf96, IMPDH2, SF3A3, ZBTB12,
VWA5A, TEAD2, FSCN1, SMO, C1orf35, RPL35, POC1A, DBN1, CDK4, CDH3, RAD54L, RMI2, XRCC6, RTKN, IST1, KIF2C, ABCF1, USP22, LYPLA2, NUP85, SPAG5, EIF3F, EIF3L, PABPN1, LIMD2,
HMGN1, GTPBP3, ZMYND19, TK1, PBX4, INAVA, EEF1A1, CDC25C, SRC, CERS1, TYMS, SRSF7, RPLP0, CDC20, FBN3, GINS2, GPRIN2, LLGL1, HNRNPUL1, EIF4H, ATXN7L3, NAT14, NT5DC2, RABL6, SSC4D,
CHEK2, CCDC137, HNRNPA0, COL26A1, SULT4A1, ZMYM3, RHNO1, EDC3, FOXM1, RNF8, APEH, MSH6, VPS25, KCTD15, SBK1, PTBP1, NPM3, SLC25A5, EMID1, AUNIP, CD2BP2, ZNF581, CDCA7, RPSA, DHX34,
PBX2, DBF4, APBA2, FANCI, DPF1, CBX1, CEP72, HNRNPK, BRSK1, CSTF2, FBXL12, CA11, ZBED4, ALDH7A1, TMEM97, CXXC5, RAE1, B4GALNT4, MTG1, MEX3D, PHF23, CAMSAP3, PLCXD1, DCAF15, TMEM183A,
RPS8, SACK1D, CCNJL, TRIP13, PRPF19, NLGN3, MSI1, MED22, POLA2, TOMM34, ESPL1, CCNB2, PCDHA11, SNRNP200, PPP4C, CCNE1, WDR18, VSIG10L, SOX11, EFNA2, PRELID1, SLC25A6, C11orf98, NELFE, RPS7
